# purine nucleobase catabolic process

Organism: Pseudomonas aeruginosa PAO1
Source: Gene Ontology annotations
Aspect: biological process
Evidence codes: IBA biological aspect of ancestor; IEA electronic annotation

The chemical reactions and pathways resulting in the breakdown of purine nucleobases, one of the two classes of nitrogen-containing ring compounds found in DNA and RNA, which include adenine and guanine.

Genes annotated directly (4):
- PA0401 (dihydroorotase): involved in, IBA
- PA1140 (hypothetical protein): involved in, IBA
- PA1514 (ureidoglycolate hydrolase): involved in, IEA
- pyrQ (dihydroorotase): involved in, IBA

Further genes annotated to more specific terms (3):
PA0134, PA0148, PA1521

Identifier: GO:0006145
Synonyms: purine base breakdown; purine base catabolic process; purine base catabolism; purine base degradation
Parent terms: is a purine nucleobase metabolic process; is a nucleobase catabolic process; is a purine-containing compound catabolic process
Child terms with annotated genes: adenine catabolic process (1); guanine catabolic process (2)
